Organism: Homo sapiens
Source: miEAA, miRWalk GO mature

microRNAs (28):
hsa-let-7b-5p hsa-let-7e-5p hsa-miR-10b-5p hsa-miR-124-3p hsa-miR-125b-5p hsa-miR-132-3p hsa-miR-145-5p hsa-miR-15a-3p hsa-miR-18a-3p hsa-miR-193b-3p hsa-miR-20a-3p hsa-miR-21-5p hsa-miR-214-3p hsa-miR-221-3p hsa-miR-26a-5p hsa-miR-26b-5p hsa-miR-30c-5p hsa-miR-31-5p hsa-miR-331-3p hsa-miR-335-5p hsa-miR-338-3p hsa-miR-370-3p hsa-miR-421 hsa-miR-615-3p hsa-miR-92a-3p
hsa-miR-92b-3p hsa-miR-98-5p hsa-miR-99a-5p

microRNA set: GO0031235 intrinsic to internal side of plasma membrane
